Transcription factor: ZNF507 (zinc finger protein 507)
Species: Homo sapiens
Database: ChEA3 tissue library, innate immunity
Content: genes co-expressed with the factor in samples of this tissue

Co-expressed genes (300):
CHIC1, ATF7IP, PRPF38A, FAN1, CNTNAP3, FUBP1, RSPH14, CH17-296N19.1, LSM11, TUT4, CCNP, DPY19L2, ZDBF2, POLH, ZNF623, EDA2R, RSRC2, PTPN4, DPF3, ZNF827, ZRANB2, ARMH4, MORC2, GRPEL2, TNRC6A,
LATS1, TOGARAM1, ZNF12, ADNP, TUBE1, USP51, KLHL42, SLC6A15, PUM1, BDP1, CCDC138, NKAPD1, SIRT3, FBXW8, SCN8A, ZNF322, TARDBP, TNRC6C, EBF1, EPHA4, RSPRY1, SREK1, LMTK2, HNRNPH3, RBM24,
JMY, EIF4A2, UBXN7, CBLN4, KMT2A, UBFD1, PARD6G, BPTF, SNX31, TNKS, TRA2A, SPIN3, WDR19, RPRD1A, MIB1, ZNF355P, PRICKLE1, DNAH8, MATCAP2, PTCH1, HNRNPH1, METAP2, FXR1, FUBP3, FRMD3,
KAT6A, HSPA4L, KDM5B, ARHGAP12, FANCC, PREPL, SOX5, RHPN2, ZNF644, CHODL, CNPY1, RCOR3, MAGI2, NPM1, KIDINS220, RP11-3D23.1, HAUS6, DYNC2H1, SERBP1, BAG5, CFAP91, SMC3, CEP162, RP11-673D15.7, RSF1,
RPS7P7, NF1, DNAH10, ZNF488, UBR5, PNN, MINDY2, FAM168B, SH3BGRL2, NUCLEOLIN, ARID4B, FGF2, TBL1XR1, PTBP2, YLPM1, SEC63, TP53BP1, DPY19L3, PPIG, PM20D2, SRSF10, POGZ, LANCL1, CCDC181, RAD17,
ESF1, PCDHA12, HSF2, EIF3A, RAI2, NHLRC2, GPR137C, SLMAP, KCTD8, CC2D2A, TXLNG, STXBP6, UNC119B, NSD3, ILDR2, EFNA2, SLC38A1, CDR1, MACROD2, PPFIA3, CFAP210, ZNF441, ZNF432, SLC8A2, RALGPS2,
SET, MAPK8IP2, AK9, ELAVL3, CACNA2D2, PCDHA11, ZNF154, SOCS7, IRS1, FBXO45, OGA, AASS, RP11-216N14.7, TNPO1P2, MKRN3, CANX, LRRC37B, WASF1, SETD2, AKAP9, RCBTB1, CNTNAP3B, ZNF300, MTCO2P33, AGO3,
MATR3, JAM3, RP11-810K23.6, RP5-828K20.1, FAM161A, ADAM6, RP11-1360M22.2, ELOCP20, RP1-207H1.2, RFX7, RP11-93O14.1, RRP15, TNPO1P3, AC104978.1, ENPP7P6, RAD1P2, SAMD11P1, RPL21P106, MLF1, RP11-58K22.2, ALDH18A1, ELOCP28, USP31, DNAH10OS, NECAB1,
CLASP1, RFC1, CFAP43, HSPA12A, YTHDC1, HACE1, PPP1R3F, PCDHB16, MEX3B, CAMSAP3, LUC7L2, RP11-950K24.2, CSPP1, SGIP1, PSMC3IP, FAXC, TCEAL7, SETBP1, ZNF292, RP4-535B20.2, ZMYM2, SETD5, AP3B2, ELOVL4, ZNF253,
ATP5MGP3, GATAD2B, WDR47, RPS26P47, ZNF532, IRX5, CDKL2, CRKL, SEC61A2, LRP6, RABGAP1, ADGRV1, MTX3, GJC1, TMTC4, OTUD3, PPP2R5E, DZIP3, DDX6, AXIN2, EFNA3, AC019097.7, RP11-722G7.1, USP47, TEAD1,
ZNF962P, LSM14A, TCEA1P4, KCNT2, LRRC49, FREM2, TNFRSF19, TRIM13, ZRANB1, RNMT, CEP97, NONO, MED28, UVSSA, PPIL4, EHBP1, ZNHIT6, MLYCD, ZNRF3, MEX3C, TET1, KAT6B, YES1, FAM184A, PCDH17,
ZNF326, IGKV4-1, TRAF6P1, ZMYM4, EPM2AIP1, ZSCAN29, IFT172, UBE3A, PCDHAC1, ZKSCAN1, ZNF721, TCERG1, TMEM151B, ZFYVE9, HNRNPDL, YAP1, LRCH2, ALS2, PHF6, DENR, AP002884.2, LUC7L3, GABRG2, UBN2, BRAF
